signal release from synapse
Homo sapiens, Harmonizome dataset GO Biological Process Annotations 2025

Link: http://amigo.geneontology.org/amigo/term/GO:0099643
Set type: biological process
Association: gene-biological process associations from curated gene annotations
Measurement: association by literature curation

Genes (34):
- BRSK1 (BR serine/threonine kinase 1)
- CDK5 (cyclin dependent kinase 5)
- CPLX1 (complexin 1)
- CPLX2 (complexin 2)
- CPLX3 (complexin 3)
- CPLX4 (complexin 4)
- DNAJC5 (DnaJ heat shock protein family (Hsp40) member C5)
- DVL1 (dishevelled segment polarity protein 1)
- GRM4 (glutamate metabotropic receptor 4)
- HRH3 (histamine receptor H3)
- LIN7A (lin-7 cell polarity scaffold A)
- LIN7B (lin-7 cell polarity scaffold B)
- LIN7C (lin-7 cell polarity scaffold C)
- NRXN1 (neurexin 1)
- NRXN2 (neurexin 2)
- OTOF (otoferlin)
- PCLO (piccolo presynaptic cytomatrix protein)
- PDZD11 (PDZ domain containing 11)
- PIP5K1C (phosphatidylinositol-4-phosphate 5-kinase type 1 gamma)
- PPFIA3 (PPFI scaffold protein A3)
- PTPRN2 (protein tyrosine phosphatase receptor type N2)
- RAB3A (RAB3A, member RAS oncogene family)
- RIMS1 (regulating synaptic membrane exocytosis 1)
- SLC32A1 (solute carrier family 32 member 1)
- SNAP25 (synaptosome associated protein 25)
- SNAPIN (SNAP associated protein)
- SNCA (synuclein alpha)
- SNPH (syntaphilin)
- STX1A (syntaxin 1A)
- SYN2 (synapsin II)
- SYT1 (synaptotagmin 1)
- SYT10 (synaptotagmin 10)
- UNC13A (unc-13 homolog A)
- VAMP2 (vesicle associated membrane protein 2)
